Compounds and their targets, DrugCentral
Organism: Stenotrophomonas maltophilia

relebactam: Beta-lactamase (L2camp; inhibitor; mechanism of action; pIC50 6.33; enzyme)
